ZNF552 human tf ARCHS4 coexpression
Homo sapiens, Enrichr library ARCHS4 TFs Coexp

Set type: genes whose expression correlates most with the named gene across public RNA-seq samples
Resource: http://amp.pharm.mssm.edu/archs4

Genes (299):
ERVW-1, ZNF716, ZNF891, GALNT6, TRPV6, ALG11, SPDYE4, NLRP12, NDUFA5P3, AL136097.1, ZNF429, RP11-455G16.1, RP1-34L19.1, RP11-815J4.6, OAZ3, ZNF562, ARHGEF38, AC104304.4, GOLGA6L9, FAM241A, WWP1, IQANK1, FDPSP4, SPDEF, ZNF280D,
POTEC, RP11-1023L17.1, AKAP9, FOXA1, SYT15, PXMP4, RNF144B, MAP3K13, MAGEB10, PLEKHM1P1, SYNE4, ATP8A2P1, RBM6, AMD1P4, ASTN2, CCDC148, MORC4, PARP9, USP15, LDHAL6CP, CFAP69, ZNF665, RGPD5, FAM234B, MLPH,
PANO1, INSR, GDAP2, TRIM13, RASEF, GK5, ZNF66, MPV17L, TMEM78, SMG1, SLC25A16, TPM3P9, HELB, MTCO3P11, RPAP2, POTEKP, PFN1P8, SCOCP1, NPFFR1, RPS10P28, CNKSR3, ZNF814, STEAP2, ZNF8, PI15,
PGR, ATAD2B, ASB3, CFLAR, TCEAL1, INTS6, RP11-255H23.2, DLEU1, AC087350.1, ZNF850, ORC4, AKR1B15, ZNF486, OTUD6A, SMAD2, PFN1P2, RP11-383F6.1, BOLA2P2, FRK, GDF5-AS1, SACK1F, CHST12, PAAF1, MIPOL1, TC2N,
ZNF37A, MAP1LC3B2, ZNF791, SLC68A1, RP11-544M22.13, AC124914.3, RP11-307A17.2, RP11-739N20.3, AQP11, GALR1, KCNK6, TOR1AIP2, NPAP1, PTGR2, TMC4, GTF2IP7, POLR2J3, KRT18P31, AL023806.1, HLA-L, EEIG2, CTD-2179L22.1, BMS1P2, QRSL1P1, RP11-9L18.2,
SPRYD4, CTA-331F8.1, ZNF761, TMEM213, SLC5A5, DAPK2, XBP1, GLB1L3, C2orf92, SMG1P1, ZNG1E, ANXA9, WTIP, RP11-124L9.2, CCDC125, ESR1, KIAA1328, TTC6, CA5A, PCDHGA8, RP11-44F14.1, CTD-3006G17.2, C4orf36, PRLR, AP000769.1,
PDE4C, ZPBP2, TCAF2, ZNF480, CATIP, KIR3DX1, SH2D3A, ENPP7P4, SCGB1D2, PRICKLE2, YIPF6, ZNF587B, CTD-2542C24.2, TMEM192, WDR73, CYP4F8, SCUBE2, GJC3, TLCD2, RP11-438E8.2, ZNF674, STAG3L2, MTRFR, ATP7A, NAALADL2,
C2orf81, CEP128, ZNF37BP, RP11-536C10.3, DCST2, ALPK1, PKD1L2, EFCAB12, WHAMM, NAALAD2, ZNF544, TEX9, ZNF568, IZUMO2, ELAPOR1, PAGE4, NTAN1P2, CTD-2336H13.1, GOLGB1, PLIN5, LHFPL5, DELEC1, CYP4Z2P, PAPOLA, SPATA6L,
SLFN12L, MARK2P4, SYCP2, GRHL2, ZNG1A, UBE2F-SCLY, CCDC197, ABCC11, MBD5, ATP9B, AC007040.11, RP11-244E17.1, ZG16B, ZNF708, OLA1P3, FBXW12, CYSLTR1, PHKG2, LRTOMT, DYNC2LI1, ARID1B, ADAM18, RP11-295P9.13, TASP1, SMIM14,
LLPH, EFCAB3, DZANK1, GOLGA2P5, DNAH14, POLR3E, TMEM184A, GUSBP2, AC024560.3, CREB3L4, AP4S1, TSLIG3C, FBXO38, NEK10, BCLAF3, ACOT11, ZNF587, SLC9A2, ANKRD30A, TLL2, ZNF519, DHRS1, ZNF506, ATOSA, FAM221A,
RP3-449O17.1, ZNF268, SLC22A25, YWHAEP7, GPATCH2L, MDM4, ZNF525, PATJ, PCSK7, CCDC32, NOSTRIN, SLC30A2, RP11-484L7.2, ACP4, TRPS1, BMS1P16, ADAMTSL3, SGK3, CTD-2583A14.11, BRD8, CPAMD8, CRLF3, FBXO48, RP11-646I6.3, KLF8,
FSIP2, WDPCP, HCAR1, KRT8P2, GTF2IRD2, RP1-76C18.1, SH2D6, CTD-3193K9.1, XRRA1, ZSCAN30, SULT1B1, RP11-124L9.1, ZNF350, LRRTM4, PDE6C, RP13-104F24.3, CSNK1G1, RP11-507K13.4, NBPF7P, FAM228B, RNFT1, CTD-2561J22.2, SFXN2, ZFX
